Organism: Danio rerio
Source: Gene Ontology annotations
Aspect: cellular component
Evidence codes: EXP inferred from experiment; IBA biological aspect of ancestor; IDA direct assay; IEA electronic annotation; ISS sequence or structural similarity

Genes annotated directly (17):
- alg11 (ALG11 alpha-1,2-mannosyltransferase): is active in, ISS; IBA | located in, ISS; IEA
- asah2 (N-acylsphingosine amidohydrolase 2): located in, IDA PMID:15271994
- ddrgk1 (DDRGK domain containing 1): is active in, ISS | located in, ISS; IEA
- irag2 (inositol 1,4,5-triphosphate receptor associated 2): is active in, IBA | located in, IDA PMID:22542100; IEA
- ncln (nicalin): is active in, IBA | located in, IDA PMID:15257293; ISS; IEA
- nomo (nodal modulator): is active in, IBA | located in, IDA PMID:15257293; IEA
- ormdl1 (ORMDL sphingolipid biosynthesis regulator 1): located in, IEA; ISS
- ormdl3 (ORMDL sphingolipid biosynthesis regulator 3): located in, IEA; ISS
- pgap2 (post-GPI attachment to proteins 2): is active in, IBA | located in, ISS
- plaat1 (phospholipase A and acyltransferase 1): located in, EXP PMID:33854238; IEA
- stard3 (StAR related lipid transfer domain containing 3): colocalizes with, ISS; IBA
- sting1 (stimulator of interferon response cGAMP interactor 1): is active in, IBA | located in, EXP PMID:23091644; IEA
- tmem147 (transmembrane protein 147): is active in, ISS | located in, ISS; IEA
- tmem39b (transmembrane protein 39B): located in, IDA PMID:36232766; IEA
- tspan36 (tetraspanin 36): located in, EXP PMID:24734316; IEA
- ufl1 (UFM1-specific ligase 1): is active in, ISS; IBA | located in, ISS; IEA
- uxs1 (UDP-glucuronate decarboxylase 1): is active in, ISS | located in, ISS; IEA

Genes annotated directly: located in, ISS; IEA (111):
zdhhc12b, calub, zdhhc20a, eif5a, sort1a, tmem63c, sigmar1, cyp26b1, emc7b, mmgt1, tmem35a, ext1a, rnf185, klhl41a, cyp26a1, zdhhc1, pofut4, pi4k2b, zdhhc2, mboat7, plpp6, tmem151ba, cftr, surf4, slc39a1,
agpat9l, marchf5l, emc4, zdhhc6, ptgis, pomt2, psen2, otofa, creb3l2, lpcat2, reep5, clptm1l, sacm1lb, sacm1la, cybc1, rnf19b, ihhb, flvcr2a, kdelr2a, nrros, srd5a3, cdkal1, dlg1a, lpcat1, zdhhc12a,
ptdss2, zdhhc16b, yipf5, cisd2, shha, get1, kdelr3, emc6, emc10, smpd5, tmx3a, smpd4, insig1, flvcr2b, lmbr1l, lclat1, shhb, clstn1, lmbrd1, ptdss1a, clstn3, zdhhc9, klhl41b, vmp1, lnpka,
lnpkb, zdhhc11, slc10a7, hsd17b12b, emc2, creb3l3a, rab18b, atp2a2a, calua, ubiad1, sec23a, hacl2, hsd17b12a, ctdnep1a, aspnat, pomgnt2, psenen, emc3, clstn2a, ctdnep1b, spcs2, pomt1, marchf2, psen1, ext1c,
zdhhc16a, sec61a1b, becn1, pigm, ext1b, tmem116, dipk1aa, gpat3, pofut3, reep6, sec31a

Genes annotated directly: located in, IEA (277):
gba2, tbxas1, pln1, klhl14, extl3, ddost, tmed5, cyp2r1, bscl2, alox5ap, cyp3a65, reep3a, dst, ugt1a5, ext2, stt3b, cyp2k22, marchf6, creb3l3b, mrap, hacd2, magt1, alg2, tmed2, cers6,
cers3a, alg13, rnf26, degs2, triqk, cyp2k16, agpat4, abcc4, itpr1b, abcb6a, sgpl1, hmgcra, si:dkey-239i20.2, rab5if, rce1b, fads2, mboat1, atg2b, cyp7a1b, si:dkey-28b4.8, atp2a1l, gpaa1, osbpl6, pnpla7b, cers4b,
erg28, ugt1a2, sec22c, gper1, dipk1ab, dgat1b, cyp39a1, rhbdf1b, shisa10.1, ern1, creb3l1, tecra, creb3l3l, si:ch211-255i20.3, rpn2, sec16b, gramd1ba, ktn1, vkorc1, cyp7b1, edem1, sec24a, slc35g1, rnf180a, taar1b,
ugt1a6, creb3l4, hhat, gramd1a, mbtps1, bcl2b, otofb, cers4a, preb, rsad2, cyp21a2, mmp23ba, trim13, gramd1c, atg2a, sec23b, lrrc8da, mlec, vapa, p4htmb, ptdss1b, cyp7a1, sec16a, atp11c, clstn2b,
rnf170, bnip1b, ankrd13c, cyp2u1, sec24c, osbpl8, hsd3b1, gucy2d, cept1b, eif2ak3, mrap2b, pld1a, alg6, osbpl3b, plpp3, osbpl5, sar1aa, cyp46a1.3, emc1, bscl2l, hm13, fa2h, tex2l, mia2, stim2b,
flrt3, ern2, bet1, rasgrf2b, g6pc1b, tmx3b, elovl7a, pgap1, dnajc16l, g6pc3, tap1, ssr2, tmx4, selenos, soat2, atp11a, pknox2, duoxa, sorl1, cyp46a1.5, dipk1c, mfsd2aa, card19, mtor, pigx,
pdzd8, osbpl3a, pnpla6, hmgcll1, retreg3, ltap1, alg10, epm2a, mboat2a, sptlc2a, tmed4, zfyve27, atp10b, stim1b, ptgs1, itpr1a, plpp2a, srd5a2b, aldh3a2b, man1b1a, tecrl2a, ltc4s, porb, cyp3c3, abcb6b,
tex2, lmf1, nox4, alg5, erap1b, man1b1b, atp2a2b, eva1ab, cers3b, tecrb, pkd2, g6pc1a.2, osbpl7, g6pc1a.1, sec24b, sqleb, ugt1ab, sec31b, pigw, sec24d, pitpnb, tmx1, bsg, gucy2cb, si:ch211-225b10.3,
vamp7, cyp2k6, cyp46a1.2, panx1b, gucy2ca, elovl2, porcn, lrrc59, si:ch211-117c19.1, rdh10b, sptssb, sort1b, tmem129, ssr1, zgc:101744, mfsd2ab, bnip1a, ost4, nfe2l1b, mrap2a, camlg, hhatla, mgst1.2, tmed6, use1,
serp2, stim1a, hhatlb, ergic2, cyp4t8, slmapa, sec61g, ephx5, vapal, dio1, hmgcrb, atp10a, pln2, syvn1, tab1, tap2a, stx18, aldh3a2a, atl1, eif5a2, itpr3, ermp1, cyp51a1, tmed7, dnajc16,
cyp8b1.3, ugt1a1, sptssa, atp2a3, mogat3a, tmem43, rab21, atp6ap2, mboat2b, atf6, erap1a, mfsd2b, gramd1bb, mest, cyp3c2, moxd1, tmem214, cers2b, zgc:158270, nsdhl, lpcat3, sptlc3, ggcx, atp10d, mapkap1,
tap2t, stbd1

Genes annotated directly: is active in, IBA | located in, ISS; IEA (30):
sec22bb dgat2 tmx2b sec22ba tmem39a slc39a7 tmem178a aup1 selenon tmem41b ier3ip1 tmx2a slc37a2 selenot1a ccdc47 erlin2 selenok mboat4 slc39a13 hpda pigb tmem170a nus1 tmem208 hacd3
retsat.2 ch25h abhd12 rhbdf1a clcc1

Genes annotated directly: is active in, IBA | located in, IEA (63):
- agmo (alkylglycerol monooxygenase)
- alg9 (ALG9 alpha-1,2-mannosyltransferase)
- atp13a1 (ATPase 13A1)
- cept1a (choline/ethanolamine phosphotransferase 1a)
- ch25hl1.1 (cholesterol 25-hydroxylase like 1, tandem duplicate 1)
- ch25hl1.2 (cholesterol 25-hydroxylase like 1, tandem duplicate 2)
- derl1 (derlin 1)
- derl3 (derlin 3)
- dhcr7 (7-dehydrocholesterol reductase)
- dpm3 (dolichyl-phosphate mannosyltransferase subunit 3, regulatory)
- elovl1b (ELOVL fatty acid elongase 1b)
- elovl6 (ELOVL fatty acid elongase 6)
- ergic1 (endoplasmic reticulum-golgi intermediate compartment 1)
- ergic3 (ERGIC and golgi 3)
- erlin1 (ER lipid raft associated 1)
- ero1a
- ero1b
- esyt1a (extended synaptotagmin 1a)
- esyt1b (extended synaptotagmin 1b)
- esyt2a (extended synaptotagmin 2a)
- esyt2b (extended synaptotagmin 2b)
- esyt3 (extended synaptotagmin 3)
- fdft1 (farnesyl-diphosphate farnesyltransferase 1)
- fitm1 (fat storage inducing transmembrane protein 1)
- fitm1l (fat storage inducing transmembrane protein 1, like)
- fitm2 (fat storage inducing transmembrane protein 2)
- hacd1 (3-hydroxyacyl-CoA dehydratase 1)
- hacd4 (3-hydroxyacyl-CoA dehydratase 4)
- itpr2 (inositol 1,4,5-trisphosphate receptor, type 2)
- jph1a (junctophilin 1a)
- jph3a (junctophilin 3a)
- jph3b (junctophilin 3b)
- lmf2b (lipase maturation factor 2b)
- mia3 (MIA SH3 domain ER export factor 3)
- mogat2 (monoacylglycerol O-acyltransferase 2)
- msmo1 (methylsterol monooxygenase 1)
- myrf (myelin regulatory factor)
- myrfl (myelin regulatory factor like)
- pign (phosphatidylinositol glycan anchor biosynthesis, class N)
- pigo (phosphatidylinositol glycan anchor biosynthesis, class O)
- pigv (phosphatidylinositol glycan anchor biosynthesis, class V)
- pomk (protein O-mannose kinase)
- rce1a (Ras converting CAAX endopeptidase 1a)
- reep3b (receptor accessory protein 3b)
- retreg1 (reticulophagy regulator 1)
- rft1 (RFT1 homolog)
- rrbp1a (ribosome binding protein 1a)
- rrbp1b (ribosome binding protein 1b)
- rtn1b (reticulon 1b)
- rtn2a (reticulon 2a)
- rtn3 (reticulon 3)
- scap (SREBF chaperone)
- scd (stearoyl-CoA desaturase (delta-9-desaturase))
- scdb (stearoyl-CoA desaturase b)
- sel1l (SEL1L adaptor subunit of SYVN1 ubiquitin ligase)
- selenoi (selenoprotein I)
- si:ch1073-429i10.1 (si:ch1073-429i10.1)
- slc35b1 (solute carrier family 35 member B1)
- slc37a3 (solute carrier family 37 member 3)
- soat1 (sterol O-acyltransferase 1)
- srpra (SRP receptor subunit alpha)
- tram1 (translocation associated membrane protein 1)
- vma21 (vacuolar ATPase assembly factor VMA21)

Genes annotated directly: is active in, IBA (40):
acer3 bnip3 bnip4 calr calr3b cds1 chpt1 dnajc25 elovl8b faim2b gdpd3b gramd2aa grinab herpud1 hsd17b2 lman2 lpin2 reep1 reep2 retreg2 selenot2 sgms2a sgpp1a sgpp1b si:ch211-117n7.6
si:ch211-284o19.8 slc35b4 slc37a4b slc71a2b tapt1a tapt1b tex264b tmbim1a tmbim4 tmbim6 tmem258 vti1a wfs1a xxylt1 zgc:110410

Genes annotated directly: is active in, IBA | located in, IEA; ISS (6):
- jagn1a (jagunal vesicle mediated transporter 1a)
- jagn1b (jagunal vesicle mediated transporter 1b)
- saraf (store-operated calcium entry-associated regulatory factor)
- yif1b (Yip1 interacting factor homolog B (S. cerevisiae))
- yif1a (Yip1 interacting factor homolog A (S. cerevisiae))
- tmco1 (transmembrane and coiled-coil domains 1)

Genes annotated directly: located in, ISS (5):
- rpe65a (retinoid isomerohydrolase RPE65 a)
- rpe65b (retinoid isomerohydrolase RPE65 b)
- rpe65c (retinoid isomerohydrolase RPE65 c)
- slc30a5 (solute carrier family 30 member 5)
- slc51a (solute carrier family 51 member A)

Further genes annotated to more specific terms (30):
- piga (phosphatidylinositol glycan anchor biosynthesis, class A)
- ryr1a (ryanodine receptor 1a (skeletal))
- srlb (sarcalumenin b)
- pigt (phosphatidylinositol glycan anchor biosynthesis, class T)
- ryr3 (ryanodine receptor 3)
- pi4kb (phosphatidylinositol 4-kinase, catalytic, beta)
- ttyh1 (tweety family member 1)
- slc30a7 (solute carrier family 30 member 7)
- tapbpl (TAP binding protein like)
- rpl27 (ribosomal protein L27)
- tmem97 (transmembrane protein 97)
- ryr1b (ryanodine receptor 1b (skeletal))
- afg2b (AAA ATPase AFG2B)
- maco1a (macoilin 1a)
- suco (SUN domain containing ossification factor)
- si:dkey-12h9.6 (si:dkey-12h9.6)
- si:ch211-266g18.10 (si:ch211-266g18.10)
- srla (sarcalumenin a)
- plod1a (procollagen-lysine, 2-oxoglutarate 5-dioxygenase 1a)
- ryr2b (ryanodine receptor 2b (cardiac))
- traf2b (Tnf receptor-associated factor 2b)
- maco1b (macoilin 1b)
- vcp (valosin containing protein)
- rps28 (ribosomal protein S28)
- ryr2a (ryanodine receptor 2a (cardiac))
- tmem38a (transmembrane protein 38A)
- traf2a (Tnf receptor-associated factor 2a)
- sppl2b (signal peptide peptidase like 2B)
- ostc (oligosaccharyltransferase complex subunit)
- trdn (triadin)

GO term: endoplasmic reticulum membrane
The lipid bilayer surrounding the endoplasmic reticulum.
Identifier: GO:0005789
Synonyms: ER membrane
Parent terms: is a organelle membrane; part of nuclear outer membrane-endoplasmic reticulum membrane network; part of endoplasmic reticulum subcompartment
Child terms with annotated genes: glycosylphosphatidylinositol-N-acetylglucosaminyltransferase (GPI-GnT) complex (1); signal peptidase complex (1); oligosaccharyltransferase complex (7); rough endoplasmic reticulum membrane (14); smooth endoplasmic reticulum membrane (1); SREBP-SCAP-Insig complex (1); sarcoplasmic reticulum membrane (22); VCP-NPL4-UFD1 AAA ATPase complex (2); Derlin-1-VIMP complex (1); Derlin-1 retrotranslocation complex (1); extrinsic component of endoplasmic reticulum membrane (1); GPI-anchor transamidase complex (2); MHC class I peptide loading complex (3); EMC complex (8); lumenal side of endoplasmic reticulum membrane (2); cytoplasmic side of endoplasmic reticulum membrane (5); endoplasmic reticulum tubular network membrane (3); perinuclear endoplasmic reticulum membrane (1); IRE1-TRAF2-ASK1 complex (2)
